Organism: Homo sapiens
Source: SMPDB, Enrichment Map gene sets

Genes (4):
ACAT1, BDH1, OXCT1, HMGCL

Pathway: Succinyl CoA: 3-Ketoacid CoA Transferase Deficiency
Identifier: SMP0000569
